# increased granulosa cell tumor incidence

Organism: Mus musculus
Source: Mouse Genome Informatics, Mammalian Phenotype annotations of single-gene genotypes

greater than the expected number of neoplasms derived from somatic cells of the sex cord in the ovary a given population in a given time period

Genes whose perturbation gives this phenotype (5):
- Fancf (Fanconi anemia, complementation group F): Fancf<tm1Nki>/Fancf<tm1Nki> PMID:21915857
- Bap1 (Brca1 associated protein 1): Bap1<em1Test>/Bap1<+> PMID:26896281; Bap1<em2Test>/Bap1<+> PMID:26896281; Bap1<em3Test>/Bap1<+> PMID:26896281
- Helq (helicase, POLQ-like): Helq<Gt(RRF112)Byg>/Helq<Gt(RRF112)Byg> PMID:24005329
- Atad5 (ATPase family, AAA domain containing 5): Atad5<Gt(RRF055)Byg>/Atad5<+> PMID:21901109
- Msh5 (mutS homolog 5): Msh5<tm1Htr>/Msh5<tm1Htr> PMID:21915857

Identifier: MP:0012411
Synonyms: increased granulosa cell tumour incidence
Parent terms: is a increased ovary tumor incidence
